Organism: Rattus norvegicus
Source: Rat Genome Database Pathway Ontology annotations
Evidence codes: IMP mutant phenotype

Genes annotated directly (4):
- Hmga2 (high mobility group AT-hook 2): IMP PMID:11390395
- Tp73 (tumor protein p73): IMP PMID:17353261
- Erbb2 (erb-b2 receptor tyrosine kinase 2): IMP PMID:9271418
- Ager (advanced glycosylation end product-specific receptor): IMP PMID:9211935

Pathway: Ras mediated signaling pathway
Identifier: PW:0000525
Parent terms: is a Ras family mediated signaling pathway
